# Dysbetalipoproteinemia ORPHA:412

Organism: Homo sapiens
Source: Enrichr library Orphanet Augmented 2021
Set type: genes associated with a disease
Resource: http://www.orphadata.org/

Genes (101):
EDNRB, AGT, GPRC5B, EFS, CHRD, C3, APLNR, NES, BGN, DENND2B, GPX3, PTPRD, TREM2, TMEM178A, SMO, FNDC4, LGI4, TRIL, VWA1, C1QC, CXCL12, APOB, GYG2, ANK2, CPE,
DACT2, HTRA1, F10, TM6SF2, MRGPRF, SLCO2B1, SLC6A1, OBSL1, GPNMB, IGSF21, MT1G, PLPP3, HAPLN4, CGNL1, SPP1, PTH1R, SORBS1, LRP1, PLP1, RAMP2, PHLDB1, FREM1, SDC2, KDR, UNC5B,
RASL12, CRYAB, TMEM37, C11orf96, PLTP, FRZB, ATP1A2, FGFR3, ID4, SALL1, ITGA7, TIMP3, AC007325, MT1M, CX3CL1, LAMB2, PKDCC, FABP3, OLFML3, SERPINF1, APOC1, SELENOP, ACSM5, CDO1, GATM,
C1S, SOD3, PPP1R1A, RGN, NDRG2, COL6A1, LINGO1, SERPING1, A2M, HSD17B14, RGS12, PRXL2A, RNASE1, FN3K, CYGB, APOE, SDC3, RBP4, RARRES2, PLD3, C1QTNF5, NOTCH3, SLC7A8, RBP1, SHC2,
SPARCL1
